# positive regulation of sodium-dependent phosphate transport (GO:2000120)

Organism: Homo sapiens
Source: miEAA, GO Annotations indirect mature

microRNAs (51):
- hsa-miR-486-3p
- hsa-miR-4644
- hsa-miR-4306
- hsa-miR-6720-3p
- hsa-miR-374a-3p
- hsa-miR-191-5p
- hsa-miR-513c-5p
- hsa-miR-6760-5p
- hsa-miR-4510
- hsa-miR-382-3p
- hsa-let-7c-5p
- hsa-miR-6743-5p
- hsa-miR-4688
- hsa-miR-5192
- hsa-miR-4434
- hsa-miR-5703
- hsa-miR-372-5p
- hsa-miR-6127
- hsa-miR-21-5p
- hsa-miR-3613-3p
- hsa-miR-2116-5p
- hsa-miR-561-3p
- hsa-miR-548az-5p
- hsa-miR-616-5p
- hsa-miR-4255
- hsa-miR-423-5p
- hsa-miR-3116
- hsa-miR-4677-5p
- hsa-miR-34a-5p
- hsa-miR-6873-5p
- hsa-miR-6129
- hsa-miR-514b-5p
- hsa-miR-373-5p
- hsa-miR-155-5p
- hsa-miR-374a-5p
- hsa-miR-4254
- hsa-miR-421
- hsa-miR-371a-5p
- hsa-miR-6130
- hsa-miR-3184-5p
- hsa-miR-371b-5p
- hsa-miR-6133
- hsa-miR-548n
- hsa-miR-22-5p
- hsa-miR-4516
- hsa-miR-548t-5p
- hsa-miR-185-5p
- hsa-miR-663a
- hsa-miR-2467-3p
- hsa-miR-4477a
- hsa-miR-6878-5p
